Relations of Homo sapiens PCYT1A in curated interaction databases, through Pathway Commons

PCYT1A interacts with ACOX1 (BioGRID) [PMID 33961781]; ACTB (HPRD) [PMID 2155660]; AGTRAP (IntAct/BioGRID) [PMID 32296183]; AHCY (IntAct) [PMID 28877994]; BAP1 (BioGRID) [PMID 35446349]; BARD1 (BioGRID) [PMID 22990118]; BRD4 (BioGRID) [PMID 32416067]; C9orf78 (BioGRID) [PMID 35241646]; CALCOCO2 (BioGRID) [PMID 33545068]; CASP6 (HPRD) [PMID 12052891]; CASP8 (HPRD) [PMID 12052891]; CDC42 (BioGRID) [PMID 31871319]; CENPA (BioGRID) [PMID 34079125]; CEP170 (IntAct/BioGRID) [PMID 26186194, 28514442]; CEP170P1 (IntAct/BioGRID) [PMID 26496610, 33961781]; CFAP141 (BioGRID) [PMID 33961781]; CTCFL (BioGRID) [PMID 33961781]; CTTN (IntAct) [PMID 28877994]; DIPK2A (IntAct) [PMID 29666759]; DYRK1A (BioGRID) [PMID 31024071]; FAM20C (BioGRID) [PMID 32149426]; FKBP7 (IntAct/BioGRID) [PMID 32296183]; GPRC5C (IntAct/BioGRID) [PMID 28514442, 33961781]; GYS1 (IntAct/BioGRID) [PMID 32296183]; H2BC10 (BioGRID) [PMID 34079125].
PCYT1A interacts with H2BC4 (BioGRID) [PMID 34079125]; H2BC6 (BioGRID) [PMID 34079125]; H2BC7 (BioGRID) [PMID 34079125]; H2BC8 (BioGRID) [PMID 34079125]; H3-3A (BioGRID) [PMID 36089195]; H3-3B (BioGRID) [PMID 36089195]; H3C1 (BioGRID) [PMID 36089195]; H3C10 (BioGRID) [PMID 36089195]; H3C11 (BioGRID) [PMID 36089195]; H3C12 (BioGRID) [PMID 36089195]; H3C2 (BioGRID) [PMID 36089195]; H3C3 (BioGRID) [PMID 36089195]; H3C4 (BioGRID) [PMID 36089195]; H3C6 (BioGRID) [PMID 36089195]; H3C7 (BioGRID) [PMID 36089195]; H3C8 (BioGRID) [PMID 36089195]; HNF4A (BIND) [PMID 14988562]; IP6K3 (IntAct/BioGRID) [PMID 28514442, 33961781]; LINC02912 (BioGRID) [PMID 33961781]; LMNA (IntAct/BioGRID) [PMID 29568061, 32344865, 34079125]; LMNB1 (BioGRID) [PMID 34079125]; LSM12 (BioGRID) [PMID 33961781]; LSM3 (BioGRID) [PMID 33961781]; MAGEA3 (IntAct/BioGRID) [PMID 32296183]; MAX (BIND) [PMID 12808131].
PCYT1A interacts with MBNL1 (BioGRID) [PMID 33961781]; MOB1A (IntAct/BioGRID) [PMID 32296183]; MOB3C (IntAct/BioGRID) [PMID 32296183]; MTMR6 (BioGRID) [PMID 33961781]; MYC (BIND) [PMID 12808131]; NAPA (IntAct) [PMID 28877994]; NAPG (IntAct) [PMID 28877994]; NMNAT1 (IntAct/BioGRID) [PMID 26186194, 28514442, 33961781]; NUP50 (BioGRID) [PMID 34079125]; PACC1 (IntAct/BioGRID) [PMID 28514442, 33961781]; PCYT1B (IntAct/BioGRID) [PMID 32296183, 33961781]; PDIA6 (BioGRID) [PMID 22863883]; PHGDH (IntAct) [PMID 28877994]; PIH1D1 (BioGRID) [PMID 28515276]; PLEKHA4 (BioGRID) [PMID 31091453]; PLEKHA7 (IntAct) [PMID 28877994]; PRKN (BioGRID) [PMID 35256949]; PRPH2 (BioGRID) [PMID 33961781]; RAB3GAP1 (BioGRID) [PMID 33961781]; RAC1 (BioGRID) [PMID 31871319]; RAC2 (BioGRID) [PMID 31871319]; RBM11 (IntAct) [PMID 35914814]; RHOF (BioGRID) [PMID 31871319]; RNF8 (IntAct/BioGRID) [PMID 32296183]; RPN1 (IntAct) [PMID 28877994].
PCYT1A interacts with RPRD1B (IntAct) [PMID 28877994]; RPSA (IntAct) [PMID 28877994]; RRBP1 (IntAct) [PMID 28877994]; RRP1B (IntAct) [PMID 20926688]; RSPRY1 (IntAct) [PMID 28877994]; S100A13 (BioGRID) [PMID 22863883]; SAFB (IntAct) [PMID 28877994]; SCAMP1 (IntAct/BioGRID) [PMID 32296183]; SDC4 (IntAct) [PMID 28877994]; SDCBP (IntAct/BioGRID) [PMID 32296183]; SEC13 (IntAct) [PMID 28877994]; SEC23A (IntAct) [PMID 28877994]; SEC23B (IntAct) [PMID 28877994]; SEC24C (IntAct) [PMID 28877994]; SEH1L (IntAct) [PMID 28877994]; SEMA7A (IntAct) [PMID 28877994]; SEPHS1 (IntAct) [PMID 28877994]; SEPTIN2 (IntAct) [PMID 28877994]; SEPTIN7 (IntAct) [PMID 28877994]; SERPINH1 (IntAct) [PMID 28877994]; SET (IntAct) [PMID 28877994]; SETD1A (IntAct) [PMID 28877994]; SF1 (IntAct) [PMID 28877994]; SFPQ (IntAct) [PMID 28877994]; SGF29 (IntAct) [PMID 28877994].
PCYT1A interacts with SGTA (IntAct) [PMID 28877994]; SH3GL1 (IntAct) [PMID 28877994]; SH3KBP1 (IntAct) [PMID 28877994]; SHKBP1 (IntAct) [PMID 28877994]; SIPA1L3 (IntAct) [PMID 28877994]; SLBP (IntAct) [PMID 28877994]; SMN1 (IntAct) [PMID 28877994]; SMN2 (IntAct) [PMID 28877994]; SMTN (IntAct) [PMID 28877994]; SNAPIN (IntAct/BioGRID) [PMID 32296183]; SNRNP70 (IntAct) [PMID 28877994]; SNW1 (IntAct) [PMID 28877994]; SNX9 (IntAct) [PMID 28877994]; SORBS1 (IntAct) [PMID 28877994]; SORBS2 (IntAct) [PMID 28877994]; SPG11 (BioGRID) [PMID 33961781]; SPINT1 (IntAct) [PMID 28877994]; SPTAN1 (IntAct) [PMID 28877994]; SPTBN1 (IntAct) [PMID 28877994]; SQSTM1 (IntAct) [PMID 28877994]; SRC (IntAct) [PMID 28877994]; SRRM2 (IntAct) [PMID 28877994]; SRRT (IntAct) [PMID 28877994]; SSR1 (IntAct) [PMID 28877994]; STOML2 (IntAct) [PMID 28877994].
PCYT1A interacts with STON2 (IntAct) [PMID 28877994]; STX11 (IntAct/BioGRID) [PMID 28514442]; SWSAP1 (IntAct) [PMID 31665741]; TAF1 (BIND) [PMID 12808131]; TERF2IP (BioGRID) [PMID 34079125]; TNFRSF10D (IntAct/BioGRID) [PMID 32296183]; TRIM67 (BioGRID) [PMID 36215168]; VIRMA (BioGRID) [PMID 29507755]; VKORC1L1 (IntAct/BioGRID) [PMID 32296183, 33961781]; VRK3 (BioGRID) [PMID 28927264]; ZRANB1 (BioGRID) [PMID 35944360].